# choreaacanthocytosis

Organism: Homo sapiens
Source: DISEASES (Jensen lab), knowledge channel; confidence from 1 to 5

A neuroacanthocytosis characterized by progressive neurodegeneration and red cell acanthocytosis, with onset in the third to fifth decade of life and has material basis in homozygous or compound heterozygous mutation in the VPS13A gene, which encodes chorein, on chromosome 9q21.

Genes annotated directly (1):
- VPS13A (vacuolar protein sorting 13 homolog A): confidence 5, MedlinePlus

Identifier: DOID:0050766
Synonyms: CHAC; chorea acanthocytosis; chorea acanthocytosis syndrome; choreo-acanthocytosis; choreoacanthocytosis; Levine-Critchley syndrome
Parent terms: is a autosomal recessive disease; is a neuroacanthocytosis
